Isoursodeoxycholic acid
Homo sapiens, Harmonizome dataset HMDB Metabolites of Enzymes

A dihydroxy-5beta-cholanic acid that is (5beta)-cholan-24-oic acid substituted by beta-hydroxy groups at positions 3 and 7. (Chemical Entities of Biological Interest Ontology, CHEBI_43419)

Link: http://www.hmdb.ca/metabolites/HMDB00686
Set type: metabolite
Association: protein-metabolite associations by manual literature curation
Measurement: association by literature curation

Genes (9):
- ABCB11 (ATP binding cassette subfamily B member 11)
- ABCC3 (ATP binding cassette subfamily C member 3)
- FABP6 (fatty acid binding protein 6)
- SLC10A1 (solute carrier family 10 member 1)
- SLC10A2 (solute carrier family 10 member 2)
- SLCO1A2 (solute carrier organic anion transporter family member 1A2)
- SLCO1B1 (solute carrier organic anion transporter family member 1B1)
- SLCO1B3 (solute carrier organic anion transporter family member 1B3)
- SLCO4A1 (solute carrier organic anion transporter family member 4A1)
